Gene list: LINC00630
Species: Homo sapiens
Database: Enrichr library lncHUB lncRNA Co-Expression
Set type: genes whose expression correlates most with the named gene across public RNA-seq samples
Resource: https://amp.pharm.mssm.edu/lnchub/

Genes (100):
ZNF484 CREB1 ZNF805 ZNF280C BIRC6 PHC3 TAS2R31 POMK RIF1 CPLANE1 CCDC7 PUS7L ARID2 ZNF678 VPS13C MGA TAS2R3 TAS2R13 SPDYE1 RC3H1 ANKAR ZNF518A ZNF451 BAZ2B NF1
SMG1 MAP3K2 ZNF292 ANKRD61 ALG10 ZNF782 USF3 ZNF124 RBM41 ANKRD36 ASH1L ANKRD36B KMT2C NPAT ZNF81 SPDYE5 PHIP RGPD8 VPS13B ANKRD26 ALMS1 TAS2R50 ZNF644 INO80D HELZ
ZNF724 CEP192 BRWD1 RLIM ZBED6 POU5F2 ZMYM1 TAF1 ZNF236 CASP8AP2 ZNF417 RBM12B MYSM1 ERCC6L2 ATRX MBD5 KIF27 ASXL2 TYW5 ZNF573 WDPCP GCNT7 TAS2R19 ZNF519 NIPBL
LCOR TNRC6B NAA25 ZNF460 USP34 BRWD3 TMPPE ZNF141 DCAF17 GDAP2 USP45 SHPRH ZNF808 CEP350 ZNF207 BLTP1 ZNF852 UBN2 FANCM OCLM AGO3 TAS2R30 POU2F1 ATAD2B BDP1
